germ cell compartment anucleate WBPhenotype:0001971
Caenorhabditis elegans, WormEnrichr library Phenotypes WormBase 2018

Set type: genes associated with a phenotype

Genes (120):
mup-2, apb-1, E03H4.8, perm-5, ndub-10, kars-1, egl-45, spcs-2, ttr-14, vha-2, mrps-10, pbs-2, vha-1, kin-18, vha-16, ran-1, T07A9.14, tomm-40, C37C3.2, ppk-1, rpn-6.1, lin-3, orai-1, sar-1, uba-1,
rpt-5, ani-2, efr-3, cct-2, aos-1, pbs-5, rpn-7, spcs-3, let-607, rpn-2, arf-1, ykt-6, atp-3, ostd-1, let-754, cap-1, rga-3, noca-1, atp-1, rpt-4, pbs-1, F21D5.7, timm-23, tba-1, sec-61.A,
rpl-11.1, hsp-4, F01G10.9, asb-1, rpl-4, vha-10, atln-1, rps-24, hmgr-1, lin-41, copd-1, rpt-3, vha-19, cct-4, ccm-3, sec-12, rpn-3, imb-3, atad-3, vha-12, Y57E12AL.6, vha-4, pas-6, cct-7, pars-1,
rps-2, pat-4, wee-1.3, pat-10, atp-4, plc-1, paa-1, ran-2, dlc-1, pat-3, rpt-1, rpl-21, dyn-1, sec-24.1, kin-19, hmgs-1, mek-2, nud-1, fars-1, hrpr-1, erm-1, tads-1, F49C12.12, lin-45, vha-8,
ccf-1, cct-8, pas-5, pas-3, kdp-1, tbg-1, rpl-24, erfa-3, pes-8, mpk-1, C47G2.3, ubq-1, pcf-11, vha-13, F59C6.12, prp-19, chc-1, rpn-1, vha-14, mdt-15
